# Androgen receptor network in prostate cancer

Organism: Homo sapiens
Source: Harmonizome dataset WikiPathways Pathways 2024
Set type: pathway
Association: protein-pathway associations from curated pathways
Measurement: association by literature curation

Genes (109):
- ABCC4 (ATP binding cassette subfamily C member 4 (PEL blood group))
- ACTL6A (actin like 6A)
- ACTL6B (actin like 6B)
- AKT1 (AKT serine/threonine kinase 1)
- AR (androgen receptor)
- ARID1A (AT-rich interaction domain 1A)
- ARID1B (AT-rich interaction domain 1B)
- ATF1 (activating transcription factor 1)
- ATM (ATM serine/threonine kinase)
- ATR (ATR checkpoint kinase)
- BAD (BCL2 associated agonist of cell death)
- BARD1 (BRCA1 associated RING domain 1)
- BAX (BCL2 associated X, apoptosis regulator)
- BCL2 (BCL2 apoptosis regulator)
- BLM (BLM RecQ like helicase)
- BRCA1 (BRCA1 DNA repair associated)
- CASP3 (caspase 3)
- CASP8 (caspase 8)
- CASP9 (caspase 9)
- CCND1 (cyclin D1)
- CDC25A (cell division cycle 25A)
- CDC25B (cell division cycle 25B)
- CDK1 (cyclin dependent kinase 1)
- CDK2 (cyclin dependent kinase 2)
- CDK4 (cyclin dependent kinase 4)
- CHEK1 (checkpoint kinase 1)
- CHEK2 (checkpoint kinase 2)
- CPN1 (carboxypeptidase N subunit 1)
- CRK (CRK proto-oncogene, adaptor protein)
- CRKL (CRK like proto-oncogene, adaptor protein)
- CYP17A1 (cytochrome P450 family 17 subfamily A member 1)
- DOCK1 (dedicator of cytokinesis 1)
- E2F1 (E2F transcription factor 1)
- EIF4E1B (eukaryotic translation initiation factor 4E family member 1B)
- EIF4EBP1 (eukaryotic translation initiation factor 4E binding protein 1)
- ELK1 (ETS transcription factor ELK1)
- ERG (ETS transcription factor ERG)
- ETV4 (ETS variant transcription factor 4)
- F13B (coagulation factor XIII B chain)
- FKBP5 (FKBP prolyl isomerase 5)
- FOS (Fos proto-oncogene, AP-1 transcription factor subunit)
- FOXA1 (forkhead box A1)
- GAB1 (GRB2 associated binding protein 1)
- GRB2 (growth factor receptor bound protein 2)
- HGF (hepatocyte growth factor)
- HRAS (HRas proto-oncogene, GTPase)
- HSD17B1 (hydroxysteroid 17-beta dehydrogenase 1)
- HSD17B2 (hydroxysteroid 17-beta dehydrogenase 2)
- HSD17B3 (hydroxysteroid 17-beta dehydrogenase 3)
- HSD17B4 (hydroxysteroid 17-beta dehydrogenase 4)
- HSD17B7 (hydroxysteroid 17-beta dehydrogenase 7)
- HSD3B1 (hydroxy-delta-5-steroid dehydrogenase, 3 beta- and steroid delta-isomerase 1)
- HSD3B2 (hydroxy-delta-5-steroid dehydrogenase, 3 beta- and steroid delta-isomerase 2)
- JAK1 (Janus kinase 1)
- JUN (Jun proto-oncogene, AP-1 transcription factor subunit)
- KLK2 (kallikrein related peptidase 2)
- KLK3 (kallikrein related peptidase 3)
- MAP2K1 (mitogen-activated protein kinase kinase 1)
- MAP2K2 (mitogen-activated protein kinase kinase 2)
- MAP4K1 (mitogen-activated protein kinase kinase kinase kinase 1)
- MAPK1 (mitogen-activated protein kinase 1)
- MAPK14 (mitogen-activated protein kinase 14)
- MAPK3 (mitogen-activated protein kinase 3)
- MAPK8 (mitogen-activated protein kinase 8)
- MDM2 (MDM2 proto-oncogene)
- MMP1 (matrix metallopeptidase 1)
- MRE11 (MRE11 double strand break repair nuclease)
- MSH2 (mutS homolog 2)
- MSH6 (mutS homolog 6)
- MTOR (mechanistic target of rapamycin kinase)
- MYC (MYC proto-oncogene, bHLH transcription factor)
- NDRG1 (N-myc downstream regulated 1)
- NOXA1 (NADPH oxidase activator 1)
- PAK1 (p21 (RAC1) activated kinase 1)
- PIK3CA (phosphatidylinositol-4,5-bisphosphate 3-kinase catalytic subunit alpha)
- PLK1 (polo like kinase 1)
- PRKDC (protein kinase, DNA-activated, catalytic subunit)
- PTEN (phosphatase and tensin homolog)
- PTK2B (protein tyrosine kinase 2 beta)
- PTPN11 (protein tyrosine phosphatase non-receptor type 11)
- PXN (paxillin)
- RAD50 (RAD50 double strand break repair protein)
- RAF1 (Raf-1 proto-oncogene, serine/threonine kinase)
- RAP1A (RAP1A, member of RAS oncogene family)
- RAP1B (RAP1B, member of RAS oncogene family)
- RAPGEF1 (Rap guanine nucleotide exchange factor 1)
- RASA1 (RAS p21 protein activator 1)
- RB1 (RB transcriptional corepressor 1)
- RHEB (Ras homolog, mTORC1 binding)
- RICTOR (RPTOR independent companion of MTOR complex 2)
- RPTOR (regulatory associated protein of MTOR complex 1)
- SMAD2 (SMAD family member 2)
- SMAD3 (SMAD family member 3)
- SMARCA4 (SWI/SNF related BAF chromatin remodeling complex subunit ATPase 4)
- SMARCC1 (SWI/SNF related BAF chromatin remodeling complex subunit C1)
- SMARCC2 (SWI/SNF related BAF chromatin remodeling complex subunit C2)
- SMARCD1 (SWI/SNF related BAF chromatin remodeling complex subunit D1)
- SMARCD2 (SWI/SNF related BAF chromatin remodeling complex subunit D2)
- SMARCD3 (SWI/SNF related BAF chromatin remodeling complex subunit D3)
- SOS1 (SOS Ras/Rac guanine nucleotide exchange factor 1)
- SP1 (Sp1 transcription factor)
- SPINK1 (serine peptidase inhibitor Kazal type 1)
- SPRY1 (sprouty RTK signaling antagonist 1)
- SPRY2 (sprouty RTK signaling antagonist 2)
- STAT1 (signal transducer and activator of transcription 1)
- STAT3 (signal transducer and activator of transcription 3)
- TP53 (tumor protein p53)
- TSC1 (TSC complex subunit 1)
- TSC2 (TSC complex subunit 2)

Link: https://www.wikipathways.org/pathways/WP2263.html
